microRNA set: negative regulation of transforming growth factor beta1 production (GO:0032911)
Species: Homo sapiens
Database: miEAA, GO Annotations indirect mature

microRNAs (351):
hsa-miR-6760-5p, hsa-miR-4722-5p, hsa-miR-6509-5p, hsa-miR-7110-3p, hsa-miR-744-3p, hsa-miR-3192-5p, hsa-miR-4463, hsa-miR-6873-5p, hsa-miR-3140-3p, hsa-miR-4499, hsa-miR-148b-3p, hsa-miR-4699-5p, hsa-miR-4756-3p, hsa-miR-124-3p, hsa-miR-3150b-3p, hsa-miR-520c-3p, hsa-miR-1229-3p, hsa-miR-5189-5p, hsa-miR-92a-3p, hsa-miR-106a-5p, hsa-miR-6733-5p, hsa-miR-3675-3p, hsa-miR-1321, hsa-miR-6849-3p, hsa-miR-943,
hsa-miR-6739-3p, hsa-miR-5001-5p, hsa-miR-3187-5p, hsa-miR-4505, hsa-miR-6794-5p, hsa-miR-3609, hsa-miR-6862-5p, hsa-miR-520d-3p, hsa-miR-425-3p, hsa-miR-6865-3p, hsa-miR-3938, hsa-miR-497-5p, hsa-miR-520b-3p, hsa-miR-1271-5p, hsa-miR-6512-3p, hsa-miR-6870-3p, hsa-miR-4324, hsa-miR-612, hsa-miR-6780a-5p, hsa-miR-4262, hsa-miR-484, hsa-miR-548ax, hsa-miR-4253, hsa-miR-15a-5p, hsa-miR-25-3p,
hsa-miR-765, hsa-miR-375-3p, hsa-miR-135b-5p, hsa-miR-4698, hsa-miR-6847-3p, hsa-miR-3689a-3p, hsa-miR-6770-5p, hsa-miR-302e, hsa-miR-6809-3p, hsa-miR-6746-5p, hsa-miR-6508-3p, hsa-miR-6829-3p, hsa-miR-4694-5p, hsa-miR-664a-5p, hsa-miR-1237-3p, hsa-miR-1182, hsa-miR-6791-5p, hsa-miR-8063, hsa-miR-6833-3p, hsa-miR-2467-5p, hsa-miR-6875-3p, hsa-miR-3189-5p, hsa-miR-3689b-3p, hsa-miR-6860, hsa-miR-769-5p,
hsa-miR-3185, hsa-miR-1253, hsa-miR-7106-5p, hsa-miR-891b, hsa-miR-6779-5p, hsa-miR-383-3p, hsa-miR-128-3p, hsa-miR-1304-3p, hsa-miR-3120-3p, hsa-miR-429, hsa-miR-3180-5p, hsa-miR-889-5p, hsa-miR-6817-3p, hsa-miR-6805-5p, hsa-miR-302d-5p, hsa-miR-6127, hsa-miR-4723-5p, hsa-miR-3154, hsa-miR-4530, hsa-miR-642a-5p, hsa-miR-6089, hsa-miR-6785-5p, hsa-miR-6761-5p, hsa-miR-3689c, hsa-miR-6797-3p,
hsa-miR-1-3p, hsa-miR-3667-3p, hsa-miR-4802-3p, hsa-miR-3927-3p, hsa-miR-7111-5p, hsa-miR-3919, hsa-miR-302c-3p, hsa-miR-6133, hsa-miR-3173-3p, hsa-miR-6870-5p, hsa-miR-6720-5p, hsa-miR-199b-5p, hsa-miR-526b-5p, hsa-miR-4510, hsa-miR-363-3p, hsa-miR-33b-5p, hsa-miR-5698, hsa-miR-1249-5p, hsa-miR-7703, hsa-miR-548aj-5p, hsa-miR-1285-3p, hsa-miR-4311, hsa-miR-4716-3p, hsa-miR-3190-5p, hsa-miR-181d-5p,
hsa-miR-6739-5p, hsa-miR-564, hsa-miR-6867-3p, hsa-miR-26b-5p, hsa-miR-5787, hsa-miR-4498, hsa-miR-1468-3p, hsa-miR-140-5p, hsa-miR-1273h-5p, hsa-miR-3620-3p, hsa-miR-17-5p, hsa-miR-5703, hsa-miR-154-5p, hsa-miR-519c-3p, hsa-miR-8085, hsa-miR-20b-5p, hsa-miR-107, hsa-miR-4520-3p, hsa-miR-183-5p, hsa-miR-1827, hsa-miR-615-3p, hsa-miR-4638-5p, hsa-miR-4775, hsa-miR-4284, hsa-miR-373-3p,
hsa-miR-6831-5p, hsa-miR-30b-3p, hsa-miR-5001-3p, hsa-miR-3175, hsa-miR-4292, hsa-miR-940, hsa-miR-33a-5p, hsa-miR-15b-5p, hsa-miR-135a-5p, hsa-miR-4306, hsa-miR-4287, hsa-miR-7152-5p, hsa-miR-331-5p, hsa-miR-6890-3p, hsa-miR-4286, hsa-miR-6778-5p, hsa-miR-149-3p, hsa-miR-548x-5p, hsa-miR-520e-3p, hsa-miR-181b-5p, hsa-miR-6891-5p, hsa-miR-4726-3p, hsa-miR-6885-3p, hsa-miR-670-5p, hsa-miR-6856-5p,
hsa-miR-32-5p, hsa-miR-6791-3p, hsa-miR-548ah-5p, hsa-miR-1307-3p, hsa-miR-7-5p, hsa-miR-103a-3p, hsa-miR-548aw, hsa-miR-6883-5p, hsa-miR-944, hsa-miR-548t-5p, hsa-miR-106a-3p, hsa-miR-4446-5p, hsa-miR-4726-5p, hsa-miR-7156-5p, hsa-miR-2115-3p, hsa-miR-302a-3p, hsa-miR-383-5p, hsa-miR-367-3p, hsa-miR-4720-3p, hsa-miR-200c-3p, hsa-miR-4529-3p, hsa-miR-6885-5p, hsa-miR-140-3p, hsa-miR-6129, hsa-miR-519d-3p,
hsa-miR-193a-3p, hsa-miR-4435, hsa-miR-199a-5p, hsa-miR-544b, hsa-miR-20a-5p, hsa-miR-1470, hsa-let-7b-5p, hsa-miR-519b-3p, hsa-miR-4796-3p, hsa-miR-4323, hsa-miR-4325, hsa-miR-650, hsa-miR-195-5p, hsa-miR-4470, hsa-miR-6893-5p, hsa-miR-6840-3p, hsa-miR-16-5p, hsa-miR-6784-3p, hsa-miR-1295b-5p, hsa-miR-762, hsa-miR-338-3p, hsa-miR-152-3p, hsa-miR-6838-5p, hsa-miR-4800-3p, hsa-miR-181a-5p,
hsa-miR-7113-3p, hsa-miR-892b, hsa-miR-5701, hsa-miR-3612, hsa-miR-6741-3p, hsa-miR-4697-3p, hsa-miR-6801-3p, hsa-miR-3124-3p, hsa-miR-200a-3p, hsa-miR-6859-5p, hsa-miR-548ao-5p, hsa-miR-6799-5p, hsa-miR-302b-5p, hsa-miR-4768-5p, hsa-miR-7977, hsa-miR-548g-5p, hsa-miR-27b-3p, hsa-miR-6836-3p, hsa-miR-4728-5p, hsa-miR-141-3p, hsa-miR-6873-3p, hsa-miR-3916, hsa-miR-4794, hsa-miR-1248, hsa-miR-4469,
hsa-miR-6783-5p, hsa-miR-4739, hsa-miR-8485, hsa-miR-302b-3p, hsa-miR-3125, hsa-miR-6756-5p, hsa-miR-4531, hsa-miR-939-3p, hsa-miR-942-3p, hsa-miR-4772-3p, hsa-miR-6721-5p, hsa-miR-203a-3p, hsa-miR-4784, hsa-miR-4738-5p, hsa-miR-185-5p, hsa-miR-4640-5p, hsa-miR-328-5p, hsa-miR-891a-5p, hsa-miR-6766-5p, hsa-miR-196b-5p, hsa-miR-4492, hsa-miR-424-5p, hsa-miR-5589-3p, hsa-miR-96-5p, hsa-miR-877-5p,
hsa-miR-4779, hsa-miR-7978, hsa-miR-5006-3p, hsa-miR-6868-3p, hsa-miR-4644, hsa-miR-4434, hsa-miR-98-5p, hsa-miR-6866-5p, hsa-miR-6130, hsa-miR-6862-3p, hsa-miR-519a-3p, hsa-miR-3074-5p, hsa-miR-603, hsa-miR-1233-5p, hsa-miR-6764-5p, hsa-miR-4756-5p, hsa-miR-6778-3p, hsa-miR-148a-3p, hsa-miR-193b-3p, hsa-miR-6758-5p, hsa-miR-6854-5p, hsa-miR-6757-3p, hsa-miR-3153, hsa-miR-93-5p, hsa-miR-1912-3p,
hsa-miR-378a-5p, hsa-miR-4772-5p, hsa-miR-1825, hsa-miR-302d-3p, hsa-miR-568, hsa-miR-24-3p, hsa-miR-196a-5p, hsa-miR-4520-2-3p, hsa-miR-5088-3p, hsa-miR-1200, hsa-miR-6810-3p, hsa-miR-6077, hsa-miR-520a-3p, hsa-miR-548f-5p, hsa-miR-331-3p, hsa-miR-4516, hsa-miR-4667-3p, hsa-miR-92b-3p, hsa-miR-4803, hsa-miR-7850-5p, hsa-miR-151a-3p, hsa-miR-4511, hsa-miR-1252-5p, hsa-miR-2054, hsa-miR-891a-3p,
hsa-miR-5693, hsa-miR-6771-5p, hsa-miR-1183, hsa-miR-6797-5p, hsa-miR-548az-5p, hsa-miR-6511b-3p, hsa-miR-520f-3p, hsa-miR-106b-5p, hsa-miR-4684-3p, hsa-miR-1915-3p, hsa-miR-4685-3p, hsa-miR-4755-5p, hsa-miR-32-3p, hsa-miR-6845-3p, hsa-miR-181c-5p, hsa-miR-6731-5p, hsa-miR-6076, hsa-miR-4293, hsa-miR-4273, hsa-miR-6511a-3p, hsa-miR-372-3p, hsa-miR-526b-3p, hsa-miR-6808-5p, hsa-miR-339-5p, hsa-miR-95-5p,
hsa-miR-200b-3p
